# ZNF75D (zinc finger protein 75D)

Organism: Homo sapiens
Source: ChEA3 tissue library, breast
Content: genes co-expressed with the factor in samples of this tissue

Co-expressed genes (300):
ZNF572, TLK2, APPBP2, SPTSSB, TRIM37, RPS6KB1, DHX40, NRCAM, SPOPL, SYTL2, TOP2B, MED13, CHD6, SIKE1, EPB41L5, ZNF627, PPM1D, ISOC1, HIPK1, USP32, ZNF217, TRPM7, INTS2, ADAMTS19, NCOA3,
DSCAM, ZNF12, PSMD6, HENMT1, BCAS2, MREG, HEATR6, CCDC170, SYTL5, CREBZF, ATP9A, ZFP62, SLC35A1, TRIQK, FAM199X, CSDE1, LMBR1, PPP1R15B, NMD3, RNF139, RBAK, COG3, DDX6, BCAS3, HMGN1,
PRMT6, FAM120AOS, B3GALNT1, HNRNPH2, DMXL2, ZMYM2, ZNF443, ZBTB33, NRAS, ZBTB1, SLC7A2, TPTE, TSTD2, PCMTD2, PRPF3, SMARCD2, SP3, BRWD1, EIF4B, ASB7, NECAB1, ZFP1, DDX42, AP4E1, GTF2IP4,
ATAD2B, SLC9A2, SPPL2A, SMIM14, CCNT2, PLEKHF2, GPHRB, RAB39B, GPD1L, MTMR4, MYO5C, RP3-382I10.7, BRIP1, SULF2, ZDHHC20, SMG8, HECTD1, ARHGAP12, ZSWIM5, SLC38A1, ZMYND11, RBM12B, CLTC, CMTR2, UGDH,
SACK1B, CCDC47, XIAP, ATG2B, UBE4A, SYT10, CDYL2, NBN, PRKAR1A, LRRC37A16P, NRIP1, TMEM150C, CEP15, KLHL28, TBK1, RAB22A, AP4B1, DMRTA1, MAP4K3, FUT9, OSR2, CAND1, TBX2, DDX43, ATMIN,
FAM106DP, BAGE2, TUBD1, TRMT2B, LARGE1, TCF24, THOC7, KDM5B, PDIK1L, ZNF138, PRELID3B, FTSJ3, ZNF761, WWOX, TRAFD1, ZNF433, SF3B1, NELFCD, GFRA1, ANKIB1, SENP6, DIDO1, MSI2, ZNF510, EPHA7,
NBEA, SETDB1, STRBP, DPY19L4, IREB2, FBP1, PRPF6, HTR1E, VSIG10, DCDC2, DICER1, PPP6R3, KMT5B, ZNF322, INPP4B, ZC3H11A, DGKE, ZBTB26, ZNF140, KRT18, GNA13, SCAF8, TAF7, UBR5, TOGARAM1,
LRRC1, RP11-382A20.3, ALDH5A1, CERS2, TMEM64, IST1, H3-3B, TBC1D30, MIER3, PPP1R3D, SPICE1, MAP10, BOD1, MOAP1, DCP2, PCDHA11, PSPC1, MBTD1, UBR3, MON2, GABPB1, TMED8, SIX4, ZNF14, PIK3R3,
RRN3, ARPP19, FOXA1, SKIC8, ZFP90, PRICKLE2, ZNF254, ATXN7, ANKRD18EP, C17orf58, FREM2, BAG5, DMXL1, TANC2, CCNT1, SOCS4, EPHA6, CCDC117, ADGRG6, SLC25A24, ZNF449, RABGAP1, KDM4A, GID8, SUCO,
GAPVD1, RPL30, DCPH1, CDC50B, ERCC6L2, GTF2I, RP11-146B14.1, AP1G1, PLPPR5, ABCA5, PSMD10, ZNF410, RRM2B, VAPB, TSPYL1, SETD3, ZNF564, ZDHHC23, SIRT1, ZNF354A, ATXN7L3B, DDX23, LXN, CDH1, CIPC,
MB21D2, UBA5, ZNF263, ZEB2P1, CPNE3, PLPP6, ZBTB6, STX16-NPEPL1, RP11-556O9.4, KLHDC2, BIRC6, SNX14, CDKN1B, ZNF625-ZNF20, LEO1, ZNF845, USP3, CCSER1, RMDN1, OTUD6B, COIL, RP5-1049G16.4, GUCY1B2, SLC25A36, GOLGA5,
LYPD6, ADRA2C, MAP3K2, TDRKH, ABAT, NEBL, SEMA3C, EEIG2, ZBTB11, LIN7A, SYNJ2BP, XPO1, ADCY1, OXR1, GNA14, EIF2AK3, ZNF33B, MBD4, ALG13, ZNF680, SGCG, PLCG1, PPM1E, ACSS3, GLCCI1
